Relations of Homo sapiens SMAD5 in MSigDB transcription factor motif sets, through Pathway Commons

SMAD5 has its expression controlled by CEBPA; ETS2; FOXA1; FOXF2; FOXO1; FOXO3; FOXO4; GATA6; MECOM; MIF; NRF1; RFX1.